ARID2 (AT-rich interaction domain 2) (part 7 of 7)
Homo sapiens, GTRD 20.06

Method: at least one ChIP-seq meta-cluster of the factor in the promoter, -1000 to +100 bp from the transcription start site

Bound genes, continued:
SPC24, SPC25, SPCS1, SPCS2, SPCS3, SPCS3-AS1, SPDL1, SPDYA, SPDYC, SPECC1, SPECC1-DT, SPECC1L, SPECC1L-ADORA2A, SPECC1P2, SPEF1, SPEF2, SPEG, SPEN, SPEN-AS1, SPESP1, SPG11, SPG21, SPHK1, SPHK2, SPIB,
SPICE1, SPICP4, SPIDR, SPIN1, SPIN2B, SPIN3, SPIN4, SPINDOC, SPINK13, SPINK2, SPINK5, SPINT2, SPIRE1, SPIRE2, SPMAP2L, SPMIP1, SPMIP2, SPMIP4, SPMIP8, SPNS1, SPNS2, SPOCK1, SPOCK2, SPON2, SPOP,
SPOPL, SPOUT1, SPP1, SPPL2A, SPPL2B, SPPL3, SPR, SPRED1, SPRED2, SPRED3, SPRING1, SPRTN, SPRY1, SPRY2, SPRY4, SPRYD3, SPRYD4, SPRYD7, SPSB1, SPSB3, SPSB4, SPTAN1, SPTB, SPTBN1, SPTBN4,
SPTBN5, SPTLC1, SPTSSA, SPTSSB, SPTY2D1, SPX, SQLE, SQLE-DT, SQSTM1, SRA1, SRBD1, SRC, SRCAP, SRCAP-AS1, SRCIN1, SRD5A1, SRD5A3, SRD5A3-AS1, SREBF1, SREBF2, SREK1, SREK1IP1, SRF, SRFBP1, SRGAP1,
SRGAP2, SRGAP2B, SRGAP2C, SRGAP3, SRI, SRM, SRP14, SRP14-DT, SRP19, SRP54, SRP68, SRP72, SRP9, SRPK1, SRPK2, SRPRA, SRPRB, SRR, SRRD, SRRM1, SRRM2, SRRM2-AS1, SRRM3, SRRM5, SRRT,
SRSF1, SRSF10, SRSF11, SRSF12, SRSF2, SRSF3, SRSF4, SRSF5, SRSF6, SRSF7, SRSF8, SRSF9, SRXN1, SS18, SS18L1, SS18L2, SSB, SSBP1, SSBP2, SSBP3, SSBP4, SSC4D, SSC5D, SSH1, SSH2,
SSH3, SSNA1, SSPN, SSPOP, SSR1, SSR2, SSR3, SSR4, SSR4P1, SSRP1, SSTR2, SSTR5, SSTR5-AS1, SSU72, SSU72-AS1, SSX2IP, ST13, ST20, ST20-MTHFS, ST3GAL1, ST3GAL2, ST3GAL3, ST3GAL4, ST3GAL5, ST3GAL6,
ST6GAL1, ST6GAL2, ST6GALNAC2, ST6GALNAC3, ST6GALNAC4, ST6GALNAC6, ST6GALNAC6-1, ST7-AS1, ST7-OT4, ST7L, ST8SIA2, ST8SIA5, ST8SIA5-DT, ST8SIA6, ST8SIA6-AS1, STAB1, STAC, STAG1, STAG1-DT, STAG2, STAG3, STAG3L1, STAG3L3, STAG3L4, STAG3L5P,
STAM, STAM-DT, STAM2, STAMBP, STAP2, STARD10, STARD13, STARD3, STARD3NL, STARD4, STARD5, STARD6, STARD7, STARD9, STAT1, STAT2, STAT3, STAT4-AS1, STAT5B, STAT6, STAU2, STAU2-AS1, STBD1, STC1, STC2,
STEAP2, STEAP2-AS1, STEAP3, STEEP1, STIL, STIM1, STIM1-AS1, STIM2, STIM2-AS1, STIMATE, STIP1, STK10, STK11, STK11IP, STK16, STK17A, STK17B, STK24, STK25, STK26, STK3, STK32A, STK32B, STK32C, STK33,
STK35, STK36, STK38, STK38L, STK39, STK4, STK4-DT, STK40, STKLD1, STMN1, STMN3, STMND1, STMP1, STN1, STOM, STOML1, STOML2, STON1, STON1-GTF2A1L, STON2, STOX1, STOX2, STPG1, STPG2, STPG3,
STRADA, STRADB, STRAP, STRBP, STRIP1, STRIP2, STRN, STRN3, STRN4, STT3A, STT3A-AS1, STT3B, STUB1, STUB1-DT, STUM, STX10, STX11, STX12, STX16, STX16-NPEPL1, STX17, STX18, STX18-AS1, STX1A, STX1B,
STX2, STX3, STX4, STX5, STX5-DT, STX6, STX7, STX8, STXBP1, STXBP2, STXBP3, STXBP4, STXBP5, STXBP5-AS1, STXBP5L, STYK1, STYX, STYXL1, SUB1, SUCLA2, SUCLA2-AS1, SUCLG1, SUCLG2, SUCLG2-DT, SUCO,
SUDS3, SUFU, SUGCT, SUGP1, SUGP2, SUGT1, SUGT1-DT, SUGT1P1, SUGT1P3, SUGT1P4-STRA6LP, SUGT1P4-STRA6LP-CCDC180, SULF1, SULF2, SULT1A1, SULT1A2, SULT4A1, SULT6B1, SUMF2, SUMO1, SUMO2, SUMO3, SUN1, SUN2, SUOX, SUPT16H,
SUPT20H, SUPT3H, SUPT4H1, SUPT5H, SUPT6H, SUPT7L, SUPV3L1, SURF1, SURF2, SURF4, SUSD2, SUSD3, SUSD4, SUSD5, SUSD6, SUV39H1, SUV39H2, SUZ12, SV2A, SV2B, SV2C, SVBP, SVIL, SVIL-AS1, SVIP,
SVOP, SWAP70, SWI5, SWT1, SYAP1, SYBU, SYCE1L, SYCE2, SYCE3, SYCP2, SYDE1, SYDE2, SYF2, SYK, SYMPK, SYN1, SYN2, SYN3, SYNC, SYNCRIP, SYNDIG1, SYNDIG1L, SYNE1, SYNE2, SYNE4,
SYNGAP1, SYNGR1, SYNGR2, SYNGR3, SYNGR4, SYNJ1, SYNJ2, SYNJ2BP, SYNJ2BP-COX16, SYNM, SYNPO, SYNPO2, SYNPO2L-AS1, SYNRG, SYP, SYPL1, SYPL1P2, SYPL2, SYS1, SYS1-DBNDD2, SYT1, SYT10, SYT14, SYT17, SYT2,
SYT3, SYT4, SYT5, SYT6, SYT7, SYT8, SYT9-AS1, SYTL1, SYTL2, SYTL4, SYTL5, SYVN1, SZRD1, SZT2, SZT2-AS1, TAB1, TAB2, TAB3, TAC1, TACC1, TACC2, TACC3, TACO1, TACR1, TACR1-AS1,
TACR2, TADA1, TADA2A, TADA2B, TADA3, TAF1, TAF10, TAF11, TAF12, TAF13, TAF15, TAF1A, TAF1A-AS1, TAF1B, TAF1C, TAF1D, TAF2, TAF3, TAF4, TAF4B, TAF5, TAF5L, TAF6, TAF6L, TAF7,
TAF8, TAF9, TAF9B, TAFA2, TAFA4, TAFA5, TAFAZZIN, TAGAP-AS1, TAGLN, TAGLN2, TALDO1, TAMALIN, TAMM41, TANC1, TANGO2, TANGO6, TANK, TAOK1, TAOK2, TAOK3, TAP1, TAP2, TAPBP, TAPBPL, TAPT1,
TAPT1-AS1, TARBP1, TARBP2, TARDBP, TARID, TARS1, TARS2, TARS3, TAS1R1, TAS1R3, TASOR, TASOR2, TASP1, TAT-AS1, TATDN1, TATDN2, TATDN3, TAX1BP1, TAX1BP1-AS1, TAX1BP3, TBC1D1, TBC1D10A, TBC1D10B, TBC1D10C, TBC1D12,
TBC1D13, TBC1D14, TBC1D15, TBC1D16, TBC1D17, TBC1D19, TBC1D2, TBC1D20, TBC1D22A, TBC1D22B, TBC1D23, TBC1D24, TBC1D25, TBC1D2B, TBC1D30, TBC1D31, TBC1D32, TBC1D4, TBC1D5, TBC1D8, TBC1D8-AS1, TBC1D8B, TBC1D9, TBC1D9B, TBCA,
TBCB, TBCC, TBCCD1, TBCD, TBCEL, TBCK, TBK1, TBKBP1, TBL1X, TBL1XR1, TBL2, TBL3, TBP, TBPL1, TBX1, TBX15, TBX18, TBX2, TBX20, TBX21, TBX3, TBX6, TBXA2R, TBXAS1, TBXT,
TC2N, TCAF1, TCAIM, TCAM1P, TCAP, TCEA1, TCEA2, TCEAL1, TCEAL3, TCEAL4, TCEAL8, TCEAL9, TCEANC, TCEANC2, TCERG1, TCERG1L, TCF12, TCF15, TCF19, TCF20, TCF21, TCF25, TCF3, TCF4, TCF7,
TCF7L1, TCF7L2, TCFL5, TCHP, TCIRG1, TCOF1, TCP1, TCP10L3, TCP11L1, TCP11L2, TCTA, TCTN1, TCTN2, TCTN3, TDG, TDH, TDH-AS1, TDP1, TDP2, TDRD12, TDRD3, TDRD5, TDRD7, TDRKH, TDRKH-AS1,
TDRP, TEAD1, TEAD2, TEAD3, TEAD4, TEC, TECPR1, TECPR2, TECR, TEDC1, TEDC2, TEDC2-AS1, TEF, TEFM, TEK, TEKT1, TEKT2, TEKT4P2, TEKTIP1, TELO2, Telomerase-vert, TEN1, TEN1-CDK3, TENM2, TENM3,
TENM4, TENT2, TENT4A, TENT4B, TENT5A, TENT5B, TENT5C, TENT5C-DT, TENT5D, TEP1, TEPSIN, TERB1, TERC, TERF1, TERF2, TERT, TES, TESC, TESK1, TESK2, TESMIN, TET1, TET2, TET3, TEX10,
TEX14, TEX2, TEX22, TEX261, TEX264, TEX30, TEX38, TEX52, TEX54, TEX9, TFAM, TFAP2A, TFAP2C, TFAP4, TFB1M, TFB2M, TFCP2, TFCP2L1, TFDP1, TFDP2, TFE3, TFEB, TFF1, TFF3, TFG,
TFIP11, TFIP11-DT, TFPI, TFPT, TFR2, TFRC, TGDS, TGFA, TGFB1, TGFB2, TGFB3, TGFBI, TGFBR1, TGFBR2, TGFBR3, TGFBR3L, TGFBRAP1, TGIF1, TGIF2, TGIF2-RAB5IF, TGILR, TGM1, TGM2, TGOLN2, TGS1,
TH, THADA, THAP1, THAP10, THAP11, THAP12, THAP2, THAP3, THAP4, THAP5, THAP6, THAP7, THAP7-AS1, THAP8, THAP9, THAP9-AS1, THBS1, THBS3, THBS3-AS1, THBS4, THBS4-AS1, THEM6, THEMIS2, THG1L, THNSL1,
THNSL2, THOC1, THOC2, THOC3, THOC5, THOC6, THOC7, THOP1, THPO, THRA, THRAP3, THRB, THSD1, THSD4, THSD7A, THSD7B, THTPA, THUMPD1, THUMPD2, THUMPD3, THUMPD3-AS1, THY1, THYN1, TIA1, TIAL1,
TIAM1, TIAM1-AS1, TIAM2, TICAM1, TICRR, TIFA, TIGAR, TIGD1, TIGD2, TIGD3, TIGD4, TIGD5, TIGD6, TIGD7, TIGIT, TIMCC, TIMELESS, TIMM10, TIMM10B, TIMM13, TIMM17A, TIMM17B, TIMM21, TIMM22, TIMM23,
TIMM23B, TIMM29, TIMM44, TIMM50, TIMM8A, TIMM8B, TIMM9, TIMMDC1, TIMP1, TIMP2, TIMP3, TINCR, TINF2, TIPARP, TIPE1, TIPE2, TIPE3, TIPIN, TIPRL, TIRAP, TIRAP-AS1, TJAP1, TJP1, TJP2, TJP3,
TK1, TK2, TKFC, TKT, TLCD1, TLCD2, TLCD3A, TLCD3B, TLCD4, TLCD4-RWDD3, TLCD5, TLDC2, TLE1, TLE1-DT, TLE2, TLE3, TLE4, TLE5, TLE6, TLK1, TLK2, TLL1, TLL2, TLN1, TLN2,
TLNRD1, TLR1, TLR3, TLR6, TLX2, TM2D1, TM2D2, TM2D3, TM4SF1, TM4SF1-AS1, TM4SF19-AS1, TM4SF4, TM6SF1, TM6SF2, TM7SF2, TM7SF3, TM9SF1, TM9SF2, TM9SF3, TM9SF4, TMA16, TMA7, TMBIM1, TMBIM4, TMBIM6,
TMC1, TMC4, TMC6, TMC7, TMCC1, TMCC1-DT, TMCC2, TMCC3, TMCO1, TMCO4, TMCO6, TMED1, TMED10, TMED2, TMED3, TMED4, TMED5, TMED7, TMED7-TICAM2, TMED9, TMEFF1, TMEM100, TMEM101, TMEM105, TMEM106B,
TMEM106C, TMEM107, TMEM108, TMEM109, TMEM109-DT, TMEM11, TMEM11-DT, TMEM114, TMEM116, TMEM117, TMEM120A, TMEM120B, TMEM121, TMEM121B, TMEM123, TMEM123-DT, TMEM126A, TMEM126B, TMEM127, TMEM128, TMEM129, TMEM131, TMEM131L, TMEM132A, TMEM132B,
TMEM132C, TMEM132D, TMEM132E, TMEM132E-DT, TMEM134, TMEM135, TMEM138, TMEM140, TMEM141, TMEM143, TMEM144, TMEM145, TMEM147, TMEM147-AS1, TMEM14A, TMEM14B, TMEM14B-DT, TMEM14C, TMEM150A, TMEM150C, TMEM151A, TMEM151B, TMEM156, TMEM158, TMEM160,
TMEM161A, TMEM161B, TMEM161B-DT, TMEM163, TMEM164, TMEM165, TMEM167A, TMEM167B, TMEM167B-DT, TMEM168, TMEM169, TMEM17, TMEM170A, TMEM170B, TMEM171, TMEM175, TMEM177, TMEM178A, TMEM178B, TMEM179, TMEM179B, TMEM18, TMEM18-DT, TMEM181, TMEM182,
TMEM183A, TMEM184A, TMEM184B, TMEM184C, TMEM185A, TMEM185B, TMEM186, TMEM187, TMEM190, TMEM191A, TMEM192, TMEM198, TMEM198B, TMEM200A, TMEM200B, TMEM201, TMEM203, TMEM204, TMEM205, TMEM208, TMEM209, TMEM210, TMEM214, TMEM216, TMEM217,
TMEM218, TMEM219, TMEM220, TMEM220-AS1, TMEM221, TMEM222, TMEM223, TMEM229B, TMEM230, TMEM231, TMEM232, TMEM234, TMEM237, TMEM238, TMEM240, TMEM242, TMEM243, TMEM245, TMEM248, TMEM25, TMEM250, TMEM253, TMEM254, TMEM255B, TMEM256,
TMEM258, TMEM259, TMEM26, TMEM260, TMEM263, TMEM263-DT, TMEM266, TMEM267, TMEM268, TMEM271, TMEM272, TMEM278, TMEM30A-DT, TMEM33, TMEM35B, TMEM37, TMEM38A, TMEM38B, TMEM39A, TMEM39B, TMEM41A, TMEM41B, TMEM42, TMEM43, TMEM44,
TMEM45A, TMEM47, TMEM50A, TMEM50B, TMEM51, TMEM51-AS1, TMEM52, TMEM52B, TMEM53, TMEM54, TMEM59, TMEM59L, TMEM60, TMEM62, TMEM63A, TMEM63B, TMEM63C, TMEM64, TMEM65, TMEM67, TMEM68, TMEM69, TMEM70, TMEM74, TMEM74B,
TMEM79, TMEM80, TMEM86A, TMEM87A, TMEM87B, TMEM8B, TMEM9, TMEM91, TMEM92, TMEM94, TMEM97, TMEM98, TMEM9B, TMF1, TMLHE, TMOD1, TMOD2, TMOD3, TMOD4, TMPO, TMPO-AS1, TMPOP2, TMPPE, TMPRSS11F, TMPRSS13,
TMPRSS9, TMSB10, TMSB15A, TMSB15B, TMSB4X, TMSB4XP4, TMT1B, TMTC1, TMTC2, TMTC3, TMTC4, TMUB1, TMUB2, TMX1, TMX2, TMX2-CTNND1, TMX3, TMX4, TNC, TNFAIP1, TNFAIP2, TNFAIP3, TNFAIP6, TNFAIP8, TNFRSF10A,
TNFRSF10A-DT, TNFRSF10B, TNFRSF10B-AS1, TNFRSF10C, TNFRSF10D, TNFRSF11A, TNFRSF11B, TNFRSF12A, TNFRSF13C, TNFRSF14, TNFRSF17, TNFRSF19, TNFRSF1A, TNFRSF21, TNFRSF6B, TNFRSF8, TNFSF10, TNFSF13, TNFSF9, TNIK, TNIP1, TNIP2, TNK1, TNK2, TNKS,
TNKS2, TNKS2-DT, TNMD, TNNC1, TNNC2, TNNI3, TNNT1, TNNT2, TNPO1, TNPO2, TNPO3, TNRC18, TNRC6A, TNRC6B, TNRC6C, TNRC6C-AS1, TNS2, TNS2-AS1, TNS3, TOB1, TOB1-AS1, TOB2, TOE1, TOGARAM1, TOGARAM2,
TOLLIP, TOLLIP-DT, TOM1, TOM1L1, TOM1L2, TOMM20, TOMM20L, TOMM22, TOMM34, TOMM40, TOMM40L, TOMM5, TOMM6, TOMM7, TOMM70, TONSL, TOP1, TOP1MT, TOP2A, TOP2B, TOP3A, TOP3B, TOP6BL, TOPBP1, TOPORS,
TOR1A, TOR1AIP1, TOR1AIP2, TOR1B, TOR2A, TOR3A, TOX, TOX-DT, TOX2, TOX3, TOX4, TP53, TP53BP1, TP53BP2, TP53I11, TP53I13, TP53I3, TP53INP1, TP53INP2, TP53RK, TP53TG1, TP53TG5, TPBG, TPBGL, TPCN1,
TPCN2, TPD52, TPD52L1, TPD52L2, TPGS1, TPGS2, TPH2, TPI1, TPI1P2, TPK1, TPM1, TPM2, TPM3, TPM3P9, TPM4, TPMT, TPP1, TPP2, TPPP, TPPP3, TPR, TPRA1, TPRG1, TPRG1L, TPRKB,
TPRKBP2, TPRN, TPSG1, TPST1, TPST2, TPT1, TPTE, TPTEP1, TPX2, TRA2A, TRA2B, TRABD, TRABD-AS1, TRABD2B, TRADD, TRAF1, TRAF2, TRAF3, TRAF3IP2-AS1, TRAF4, TRAF5, TRAF6, TRAF7, TRAFD1, TRAIP,
TRAJ25, TRAJ26, TRAJ30, TRAJ31, TRAJ35, TRAJ38, TRAJ44, TRAJ45, TRAJ59, TRAJ60, TRAJ8, TRAJ9, TRAK1, TRAK2, TRAM1, TRAM1L1, TRAM2, TRAM2-AS1, TRANK1, TRAP1, TRAPPC1, TRAPPC10, TRAPPC11, TRAPPC12, TRAPPC13,
TRAPPC14, TRAPPC2, TRAPPC2B, TRAPPC2L, TRAPPC3, TRAPPC4, TRAPPC5, TRAPPC6A, TRAPPC6B, TRAPPC8, TRAPPC9, TRAV13-2, TRAV3, TRAV30, TRAV38-2DV8, TRCG1P, TRCR1, TRD-AS1, TRDMT1, TRDV3, TRERF1, TREX1, TREX2, TRGJP, TRGV1,
TRGV5, TRGV7, TRIAP1, TRIB1, TRIB2, TRIB3, TRIM11, TRIM11-AS1, TRIM13, TRIM14, TRIM16, TRIM16L, TRIM2, TRIM21, TRIM22, TRIM23, TRIM24, TRIM25, TRIM26, TRIM27, TRIM28, TRIM29, TRIM3, TRIM32, TRIM33,
TRIM34, TRIM35, TRIM36, TRIM37, TRIM39, TRIM4, TRIM41, TRIM44, TRIM45, TRIM46, TRIM47, TRIM5, TRIM52, TRIM56, TRIM58, TRIM59, TRIM59-IFT80, TRIM62, TRIM65, TRIM66, TRIM67, TRIM68, TRIM69, TRIM7, TRIM8,
TRIM9, TRIO, TRIOBP, TRIP10, TRIP11, TRIP12, TRIP13, TRIP4, TRIP6, TRIQK, TRIR, TRIT1, TRMO, TRMT1, TRMT10A, TRMT10B, TRMT10C, TRMT11, TRMT112, TRMT13, TRMT1L, TRMT2A, TRMT2B, TRMT44, TRMT5,
TRMT6, TRMT61A, TRMT61B, TRMT9B, TRMU, TRNAU1AP, TRNP1, TRNT1, TRO, TROAP, TRPA1, TRPC1, TRPC3, TRPC4, TRPC4AP, TRPC6P10, TRPC7, TRPM3, TRPM4, TRPM6, TRPM7, TRPS1, TRPT1, TRPV2, TRPV3,
TRPV4, TRRAP, TRUB1, TRUB2, TSACC, TSC1, TSC2, TSC22D1, TSC22D1-AS1, TSC22D2, TSC22D3, TSC22D4, TSEN15, TSEN2, TSEN34, TSEN54, TSFM, TSG101, TSGA10, TSHR, TSHZ1, TSHZ2, TSKU, TSKU-AS1, TSLIG1,
TSLIG2, TSLIG3B, TSLIG3C, TSLP, TSN, TSNARE1, TSNAX, TSNAX-DISC1, TSNAX-DT, TSNAXIP1, TSPAN1, TSPAN10, TSPAN12, TSPAN14, TSPAN15, TSPAN17, TSPAN19, TSPAN2, TSPAN3, TSPAN31, TSPAN33, TSPAN4, TSPAN5, TSPAN6, TSPAN9,
TSPEAR-AS1, TSPO, TSPY26P, TSPYL1, TSPYL2, TSPYL4, TSR1, TSR2, TSR3, TSSC4, TSSK3, TSSK4, TSSK6, TST, TSTD1, TSTD2, TSTD3, TTBK1, TTBK2, TTC1, TTC12, TTC12-DT, TTC13, TTC14, TTC14-DT,
TTC16, TTC17, TTC19, TTC21A, TTC21B, TTC23, TTC23L, TTC23L-AS1, TTC27, TTC28, TTC28-AS1, TTC29, TTC3, TTC31, TTC32, TTC33, TTC34, TTC36, TTC36-AS1, TTC38, TTC39A, TTC39A-AS1, TTC39B, TTC39C, TTC39C-AS1,
TTC4, TTC41P, TTC5, TTC6, TTC7A, TTC7B, TTC8, TTC9, TTC9-DT, TTC9B, TTC9C, TTF1, TTF2, TTI1, TTI2, TTK, TTL, TTLL1, TTLL11, TTLL11-IT1, TTLL12, TTLL13, TTLL3, TTLL4, TTLL5,
TTLL6, TTLL7, TTLL9, TTPA, TTPAL, TTR, TTYH1, TTYH2, TTYH3, TUB, TUB-AS1, TUBA1A, TUBA1B, TUBA1C, TUBA3FP, TUBA4A, TUBAP10, TUBB, TUBB2A, TUBB2B, TUBB2BP1, TUBB3, TUBB4A, TUBB4B, TUBB6,
TUBD1, TUBE1, TUBG1, TUBG2, TUBGCP2, TUBGCP3, TUBGCP4, TUBGCP5, TUBGCP6, TUFM, TUFT1, TUG1, TULP3, TULP4, TUNAR, TUSC1, TUSC2, TUSC3, TUT1, TUT4, TUT7, TVP23B, TVP23C, TVP23C-CDRT4, TWF1,
TWF2, TWF2-DT, TWIST1, TWIST2, TWNK, TWSG1, TWSG1-DT, TXK, TXLNA, TXLNB, TXLNG, TXN, TXN2, TXNDC11, TXNDC12, TXNDC15, TXNDC16, TXNDC17, TXNDC5, TXNDC9, TXNIP, TXNL1, TXNL4A, TXNL4B, TXNRD1,
TXNRD1-AS1, TXNRD2, TXNRD3, TYK2, TYMP, TYMS, TYRO3, TYSND1, TYW1, TYW1B, TYW2, TYW3, TYW5, TZMP1, U2AF1L4, U2AF2, U2SURP, U2SURP-AS1, U3, U47924.1, U47924.2, U62317.2, UACA, UAP1, UAP1L1,
UBA1, UBA2, UBA3, UBA5, UBA52, UBA6, UBA6-DT, UBA7, UBAC1, UBAC2, UBAC2-AS1, UBALD1, UBALD2, UBAP1, UBAP1L, UBAP2, UBAP2L, UBASH3B, UBB, UBC, UBE2A, UBE2B, UBE2C, UBE2D1, UBE2D2,
UBE2D3, UBE2D4, UBE2E1, UBE2E2, UBE2E2-DT, UBE2E3, UBE2F, UBE2F-SCLY, UBE2G1, UBE2G2, UBE2H, UBE2I, UBE2J1, UBE2J2, UBE2K, UBE2L3, UBE2L5, UBE2L6, UBE2M, UBE2N, UBE2O, UBE2Q1, UBE2Q2, UBE2Q2P1, UBE2Q2P13,
UBE2Q2P6, UBE2QL1, UBE2R2, UBE2S, UBE2T, UBE2V1, UBE2V1P4, UBE2V2, UBE2W, UBE2Z, UBE3A, UBE3B, UBE3C, UBE3D, UBE4A, UBE4B, UBFD1, UBIAD1, UBL4A, UBL5, UBL7, UBL7-DT, UBLCP1, UBN1, UBN2,
UBOX5, UBP1, UBQLN1, UBQLN1-AS1, UBQLN2, UBQLN4, UBR1, UBR2, UBR3, UBR4, UBR5, UBR7, UBTD1, UBTD2, UBTF, UBXN1, UBXN11, UBXN2A, UBXN2B, UBXN4, UBXN6, UBXN7, UBXN7-AS1, UBXN8, UCHL1,
UCHL1-DT, UCHL3, UCHL5, UCK1, UCK2, UCKL1, UCN, UCP2, UCP3, UEVLD, UFC1, UFD1, UFD1-AS1, UFL1, UFM1, UFSP1, UFSP2, UGCG, UGDH, UGDH-AS1, UGGT1, UGGT2, UGP2, UGT2B15, UGT3A2,
UGT8, UHMK1, UHRF1, UHRF2, UIMC1, ULBP1, ULBP2, ULBP3, ULK1, ULK2, ULK3, ULK4, ULK4P2, UMAD1, UMODL1, UMPS, UNC119, UNC119B, UNC13A, UNC13B, UNC13D, UNC45A, UNC50, UNC5A, UNC5B,
UNC5B-AS1, UNC5C, UNC5D, UNC79, UNC80, UNC93B1, UNG, UNK, UNKL, UNKL-AS1, UPF1, UPF2, UPF3A, UPF3B, UPK2, UPK3B, UPP1, UPP2, UPRT, UQCC1, UQCC2, UQCC3, UQCC4, UQCC5, UQCC6,
UQCR10, UQCR11, UQCRB, UQCRB-AS1, UQCRBP2, UQCRC1, UQCRC2, UQCRFS1-DT, UQCRH, UQCRQ, URB1, URB2, URGCP, URGCP-MRPS24, URI1, URM1, UROD, UROS, USB1, USE1, USF1, USF2, USF3, USH1G, USHBP1,
USO1, USP1, USP10, USP11, USP12, USP13, USP14, USP15, USP16, USP18, USP19, USP2, USP2-AS1, USP20, USP21, USP22, USP24, USP25, USP27X, USP27X-DT, USP28, USP3, USP3-AS1, USP30, USP31,
USP32, USP33, USP34, USP34-DT, USP35, USP36, USP37, USP38, USP38-DT, USP39, USP4, USP40, USP42, USP43, USP44, USP45, USP46, USP46-DT, USP47, USP48, USP49, USP5, USP51, USP53, USP54,
USP6NL, USP6NL-AS1, USP7, USP7-AS1, USP8, USP9X, USPL1, UST, UTP11, UTP14A, UTP15, UTP18, UTP20, UTP23, UTP25, UTP3, UTP4, UTP6, UTRN, UTS2B, UVRAG, UVSSA, UXS1, UXT, UXT-AS1,
VAC14, VAMP1, VAMP2, VAMP3, VAMP4, VAMP7, VAMP8, VANGL1, VANGL2, VAPA, VAPB, VARS1, VARS2, VASH1, VASH2, VASN, VASP, VAT1, VAT1L, VAV2, VAV3, VAX1, VAX2, VBP1, VCAN,
VCF1, VCF2, VCL, VCP, VCPIP1, VCPKMT, VDAC1, VDAC2, VDAC3, VDR, VEGFA, VEGFB, VEGFC, VEPH1, VESTAR, VEZF1, VEZT, VGF, VGLL2, VGLL3, VGLL4, VHL, VILL, VIM, VIM-AS1,
VIP, VIPAS39, VIPR1, VIPR2, VIRMA, VIRMA-DT, VKORC1, VKORC1L1, VLDLR, VLDLR-AS1, VMA12, VMA21, VMA22, VMAC, VMP1, VOPP1, VPS11, VPS13A, VPS13A-AS1, VPS13B, VPS13B-DT, VPS13C, VPS13D, VPS16, VPS18,
VPS25, VPS26A, VPS26B, VPS26C, VPS28, VPS29, VPS33A, VPS33B, VPS33B-DT, VPS35, VPS35L, VPS36, VPS37A, VPS37B, VPS37C, VPS37D, VPS39, VPS41, VPS45, VPS4A, VPS4B, VPS50, VPS51, VPS52, VPS53,
VPS54, VPS72, VPS8, VPS9D1, VPS9D1-AS1, VRK1, VRK2, VRK3, VRTN, VSIG10, VSIG10L, VSIG2, VSIR, VSNL1, VSTM2A, VSTM2B, VSTM2B-DT, VSTM2L, VSTM4, VTA1, VTI1A, VTI1B, VTN, VTRNA1-1, VTRNA1-2,
VTRNA1-3, VWA1, VWA2, VWA3B, VWA5A, VWA5B2, VWA7, VWA8, VWA8-AS1, VWC2L, VWCE, VXN, WAC, WAPL, WAPL-DT, WARS1, WARS2, WARS2-AS1, WAS, WASF1, WASF2, WASF3, WASH3P, WASH5P, WASHC2A,
WASHC2C, WASHC2FP, WASHC3, WASHC4, WASHC5, WASL, WASL-DT, WBP1, WBP11, WBP2, WBP4, WDCP, WDFY1, WDFY2, WDFY3, WDFY3-AS2, WDHD1, WDPCP, WDR1, WDR11, WDR11-DT, WDR12, WDR13, WDR17, WDR18,
WDR19, WDR20, WDR24, WDR25, WDR26, WDR27, WDR3, WDR31, WDR33, WDR35, WDR35-DT, WDR36, WDR37, WDR38, WDR4, WDR41, WDR43, WDR44, WDR45, WDR45B, WDR46, WDR47, WDR48, WDR5, WDR53,
WDR54, WDR55, WDR59, WDR5B, WDR5B-DT, WDR6, WDR62, WDR7, WDR70, WDR73, WDR74, WDR75, WDR76, WDR77, WDR81, WDR82, WDR83, WDR83OS, WDR87, WDR89, WDR90, WDR91, WDR93, WDSUB1, WDTC1,
WEE1, WEE2-AS1, WFDC21P, WFDC3, WFIKKN1, WFS1, WHAMM, WHR1, WHRN, WHSC1L2P, WIF1, WIPF1, WIPF2, WIPF3, WIPI1, WIPI2, WIZ, WLS, WNK1, WNK2, WNK3, WNK4, WNT1, WNT10A, WNT10B,
WNT11, WNT2B, WNT4, WNT5A, WNT5A-AS1, WNT5B, WNT6, WNT7A, WNT7B, WNT9A, WNT9B, WRAP53, WRAP73, WRN, WRNIP1, WSB1, WSB2, WSCD1, WSCD2, WT1, WT1-AS, WTAP, WTAPP1, WTIP, WWC1,
WWC2, WWC2-AS2, WWC3, WWOX, WWP1, WWP1-AS1, WWP2, WWTR1, WWTR1-AS1, XAB2, XAF1, XBP1, XIAP, XIST, XK, XKR4, XKR5, XKR6, XKR7, XKR9, XNDC1N, XPA, XPC, XPNPEP1, XPNPEP3,
XPO1, XPO4, XPO5, XPO6, XPO7, XPOT, XPOTP1, XPR1, XRCC1, XRCC2, XRCC3, XRCC4, XRCC5, XRCC6, XRN1, XRN2, XRRA1, XTBD1, XXYLT1, XYLB, XYLT2, YAE1, YAE1-DT, YAF2, YAP1,
YAP1-DT, YARS1, YARS2, YBEY, YBX1, YBX1P7, YBX3, YDJC, YEATS2, YEATS4, YES1, YIF1A, YIF1B, YIPF1, YIPF2, YIPF3, YIPF4, YIPF5, YIPF6, YIPF7, YJU2, YJU2B, YKT6, YLPM1, YME1L1,
YOD1, YPEL1, YPEL2, YPEL3, YPEL3-DT, YPEL4, YPEL5, YRDC, YTHDC1, YTHDC2, YTHDF1, YTHDF2, YTHDF3, YWHAB, YWHAE, YWHAG, YWHAH, YWHAH-AS1, YWHAQ, YWHAZ, YY1, YY1AP1, Y_RNA, Z69720.1, Z82244.2,
Z92544.2, Z93241.1, Z93930.2, Z93930.3, Z94721.1, Z95114.4, Z98752.4, Z98884.1, Z99572.1, Z99774.1, Z99943.1, ZACN, ZAR1L, ZBBX, ZBED1, ZBED11, ZBED3, ZBED3-AS1, ZBED4, ZBED5, ZBED5-AS1, ZBED6, ZBED8, ZBED8L, ZBTB1,
ZBTB10, ZBTB11, ZBTB11-AS1, ZBTB12, ZBTB14, ZBTB16, ZBTB17, ZBTB18, ZBTB2, ZBTB20, ZBTB21, ZBTB22, ZBTB24, ZBTB25, ZBTB26, ZBTB3, ZBTB32, ZBTB33, ZBTB34, ZBTB35, ZBTB37, ZBTB38, ZBTB39, ZBTB4, ZBTB40,
ZBTB41, ZBTB42, ZBTB43, ZBTB44, ZBTB44-DT, ZBTB45, ZBTB46, ZBTB47, ZBTB48, ZBTB49, ZBTB5, ZBTB6, ZBTB7A, ZBTB7B, ZBTB7C, ZBTB8A, ZBTB9, ZC2HC1A, ZC2HC1C, ZC3H10, ZC3H11A, ZC3H12A, ZC3H12C, ZC3H13, ZC3H14,
ZC3H15, ZC3H18, ZC3H3, ZC3H4, ZC3H6, ZC3H7A, ZC3H7B, ZC3H8, ZC3HAV1, ZC3HAV1L, ZC3HC1, ZC4H2, ZCCHC10, ZCCHC14, ZCCHC17, ZCCHC18, ZCCHC2, ZCCHC24, ZCCHC4, ZCCHC7, ZCCHC8, ZCCHC9, ZCRB1, ZCWPW1, ZCWPW2,
ZDBF2, ZDHHC1, ZDHHC12, ZDHHC13, ZDHHC14, ZDHHC15, ZDHHC16, ZDHHC17, ZDHHC18, ZDHHC2, ZDHHC20, ZDHHC21, ZDHHC22, ZDHHC23, ZDHHC24, ZDHHC3, ZDHHC4, ZDHHC5, ZDHHC6, ZDHHC7, ZDHHC8, ZDHHC8BP, ZDHHC9, ZEB1, ZEB1-AS1,
ZEB2, ZEB2-AS1, ZER1, ZFAND1, ZFAND2A, ZFAND2A-DT, ZFAND2B, ZFAND3, ZFAND3-DT, ZFAND4, ZFAND5, ZFAND6, ZFAS1, ZFAT, ZFC3H1, ZFHX2, ZFHX3, ZFHX3-AS1, ZFHX4, ZFHX4-AS1, ZFP1, ZFP14, ZFP2, ZFP28, ZFP28-DT,
ZFP30, ZFP36, ZFP36L1, ZFP36L2, ZFP37, ZFP41, ZFP62, ZFP64, ZFP69, ZFP69B, ZFP82, ZFP90, ZFP91, ZFPL1, ZFPM1, ZFPM1-AS1, ZFPM2, ZFR, ZFTA, ZFTRAF1, ZFX, ZFX-AS1, ZFYVE1, ZFYVE16, ZFYVE19,
ZFYVE21, ZFYVE26, ZFYVE27, ZFYVE28, ZFYVE9, ZGPAT, ZGRF1, ZHX1, ZHX1-C8orf76, ZHX2, ZHX3, ZIC2, ZIC3, ZIK1, ZIM2, ZKSCAN1, ZKSCAN2, ZKSCAN2-DT, ZKSCAN3, ZKSCAN4, ZKSCAN5, ZKSCAN7, ZKSCAN8, ZMAT1, ZMAT2,
ZMAT3, ZMAT5, ZMIZ1, ZMIZ1-AS1, ZMIZ2, ZMPSTE24, ZMYM1, ZMYM2, ZMYM3, ZMYM4, ZMYM5, ZMYM6, ZMYND10, ZMYND11, ZMYND12, ZMYND15, ZMYND19, ZMYND8, ZNF10, ZNF100, ZNF101, ZNF106, ZNF107, ZNF112, ZNF114,
ZNF12, ZNF121, ZNF133, ZNF134, ZNF136, ZNF138, ZNF14, ZNF140, ZNF141, ZNF142, ZNF143, ZNF143-AS1, ZNF146, ZNF148, ZNF154, ZNF155, ZNF16, ZNF160, ZNF165, ZNF169, ZNF17, ZNF174, ZNF175, ZNF18, ZNF180,
ZNF181, ZNF182, ZNF184, ZNF185, ZNF189, ZNF19, ZNF195, ZNF2, ZNF20, ZNF200, ZNF202, ZNF205, ZNF207, ZNF211, ZNF212, ZNF213, ZNF213-AS1, ZNF214, ZNF217, ZNF219, ZNF221, ZNF222, ZNF223, ZNF224, ZNF225,
ZNF225-AS1, ZNF226, ZNF227, ZNF229, ZNF23, ZNF230, ZNF230-DT, ZNF232, ZNF232-AS1, ZNF233, ZNF234, ZNF235, ZNF236, ZNF236-DT, ZNF24, ZNF248, ZNF25, ZNF25-DT, ZNF250, ZNF251, ZNF252P, ZNF252P-AS1, ZNF253, ZNF254, ZNF256,
ZNF257, ZNF26, ZNF260, ZNF263, ZNF264, ZNF266, ZNF267, ZNF268, ZNF271P, ZNF273, ZNF274, ZNF276, ZNF277, ZNF28, ZNF280A, ZNF280B, ZNF280C, ZNF280D, ZNF281, ZNF282, ZNF283, ZNF284, ZNF286A, ZNF286B, ZNF287,
ZNF292, ZNF295-AS1, ZNF296, ZNF3, ZNF30, ZNF300, ZNF302, ZNF304, ZNF316, ZNF317, ZNF318, ZNF319, ZNF32, ZNF320, ZNF321P, ZNF322, ZNF324, ZNF324B, ZNF326, ZNF329, ZNF331, ZNF333, ZNF335, ZNF337, ZNF337-AS1,
ZNF33A, ZNF33B, ZNF34, ZNF341, ZNF341-AS1, ZNF343, ZNF345, ZNF346, ZNF347, ZNF35, ZNF350, ZNF354A, ZNF354B, ZNF354C, ZNF358, ZNF362, ZNF365, ZNF367, ZNF37A, ZNF37BP, ZNF382, ZNF383, ZNF384, ZNF385A, ZNF385B,
ZNF385D, ZNF391, ZNF394, ZNF395, ZNF396, ZNF397, ZNF398, ZNF407, ZNF407-AS1, ZNF408, ZNF41, ZNF410, ZNF414, ZNF415, ZNF416, ZNF417, ZNF418, ZNF419, ZNF420, ZNF423, ZNF425, ZNF426, ZNF426-DT, ZNF428, ZNF429,
ZNF43, ZNF430, ZNF431, ZNF432, ZNF433, ZNF433-AS1, ZNF436, ZNF436-AS1, ZNF438, ZNF44, ZNF440, ZNF441, ZNF442, ZNF443, ZNF444, ZNF445, ZNF446, ZNF449, ZNF45, ZNF451, ZNF460, ZNF460-AS1, ZNF461, ZNF462, ZNF467,
ZNF468, ZNF470, ZNF470-DT, ZNF471, ZNF473, ZNF473-AS1, ZNF473CR, ZNF474-AS1, ZNF475, ZNF48, ZNF480, ZNF483, ZNF484, ZNF486, ZNF487, ZNF488, ZNF490, ZNF491, ZNF492, ZNF493, ZNF496, ZNF497, ZNF500, ZNF502, ZNF503,
ZNF503-AS2, ZNF506, ZNF507, ZNF510, ZNF511, ZNF511-PRAP1, ZNF512, ZNF512B, ZNF513, ZNF514, ZNF516, ZNF516-AS1, ZNF516-DT, ZNF517, ZNF518A, ZNF518B, ZNF519, ZNF521, ZNF524, ZNF526, ZNF527, ZNF528, ZNF528-AS1, ZNF529, ZNF529-AS1,
ZNF530, ZNF532, ZNF536, ZNF540, ZNF542P, ZNF543, ZNF544, ZNF546, ZNF547, ZNF548, ZNF549, ZNF550, ZNF551, ZNF552, ZNF554, ZNF555, ZNF557, ZNF558, ZNF559, ZNF559-ZNF177, ZNF561, ZNF561-AS1, ZNF562, ZNF563, ZNF564,
ZNF565, ZNF566, ZNF566-AS1, ZNF567, ZNF568, ZNF569, ZNF56P, ZNF57, ZNF570, ZNF571, ZNF571-AS1, ZNF573, ZNF574, ZNF575, ZNF576, ZNF579, ZNF580, ZNF581, ZNF583, ZNF584, ZNF585A, ZNF585B, ZNF586, ZNF587, ZNF587B,
ZNF589, ZNF592, ZNF593, ZNF594, ZNF594-DT, ZNF595, ZNF596, ZNF597, ZNF598, ZNF599, ZNF600, ZNF605, ZNF606, ZNF606-AS1, ZNF607, ZNF608, ZNF609, ZNF610, ZNF611, ZNF614, ZNF615, ZNF616, ZNF618, ZNF619, ZNF620,
ZNF621, ZNF622, ZNF623, ZNF624, ZNF625, ZNF626, ZNF627, ZNF628, ZNF629, ZNF630, ZNF638, ZNF639, ZNF641, ZNF644, ZNF646, ZNF649-AS1, ZNF652, ZNF652-AS1, ZNF653, ZNF654, ZNF655, ZNF658, ZNF66, ZNF664, ZNF665,
ZNF667, ZNF667-AS1, ZNF668, ZNF669, ZNF670, ZNF670-ZNF695, ZNF671, ZNF672, ZNF674, ZNF674-AS1, ZNF675, ZNF677, ZNF678, ZNF680, ZNF681, ZNF682, ZNF684, ZNF687, ZNF687-AS1, ZNF688, ZNF689, ZNF69, ZNF691, ZNF691-DT, ZNF692,
ZNF692-DT, ZNF695, ZNF696, ZNF697, ZNF699, ZNF7, ZNF70, ZNF700, ZNF701, ZNF702P, ZNF703, ZNF704, ZNF706, ZNF708, ZNF709, ZNF71, ZNF710, ZNF711, ZNF713, ZNF714, ZNF717, ZNF718, ZNF721, ZNF724, ZNF726,
ZNF730, ZNF732, ZNF736, ZNF737, ZNF738, ZNF74, ZNF740, ZNF746, ZNF747, ZNF747-DT, ZNF749, ZNF750, ZNF75A, ZNF75D, ZNF76, ZNF761, ZNF764, ZNF765, ZNF766, ZNF767P, ZNF768, ZNF77, ZNF770, ZNF771, ZNF772,
ZNF773, ZNF774, ZNF775, ZNF776, ZNF778, ZNF778-DT, ZNF780A, ZNF780B, ZNF782, ZNF783, ZNF784, ZNF786, ZNF787, ZNF789, ZNF79, ZNF790, ZNF790-AS1, ZNF791, ZNF792, ZNF799, ZNF8, ZNF8-DT, ZNF8-ERVK3-1, ZNF800, ZNF804A,
ZNF805, ZNF808, ZNF81, ZNF813, ZNF814, ZNF816, ZNF816-ZNF321P, ZNF818P, ZNF821, ZNF823, ZNF827, ZNF829, ZNF83, ZNF830, ZNF833P, ZNF835, ZNF836, ZNF837, ZNF839, ZNF84, ZNF84-DT, ZNF841, ZNF843, ZNF844, ZNF845,
ZNF85, ZNF850, ZNF850-DT, ZNF852, ZNF860, ZNF862, ZNF865, ZNF875, ZNF876P, ZNF878, ZNF879, ZNF891, ZNF892, ZNF91, ZNF92, ZNFX1, ZNG1B, ZNG1E, ZNHIT1, ZNHIT2, ZNHIT3, ZNHIT6, ZNRD2, ZNRF1, ZNRF2,
ZNRF3, ZNRF3-AS1, ZP3, ZPR1, ZRANB2, ZRANB2-DT, ZRANB3, ZRSR2, ZSCAN1, ZSCAN10, ZSCAN12, ZSCAN16, ZSCAN16-AS1, ZSCAN18, ZSCAN2, ZSCAN20, ZSCAN21, ZSCAN22, ZSCAN23, ZSCAN25, ZSCAN26, ZSCAN29, ZSCAN30, ZSCAN31, ZSCAN32,
ZSCAN5A, ZSCAN5A-AS1, ZSCAN9, ZSWIM1, ZSWIM3, ZSWIM4, ZSWIM5, ZSWIM6, ZSWIM7, ZSWIM8, ZSWIM8-AS1, ZSWIM9, ZUP1, ZW10, ZWILCH, ZWINT, ZXDB, ZXDC, ZYG11A, ZYG11B, ZYX, ZYXP1, ZZEF1, ZZZ3
